Organism: Homo sapiens
Source: Enrichr library BioPlex 2017
Set type: proteins that physically interact with the named protein or belong to its complex
Resource: http://bioplex.hms.harvard.edu/

Genes (10):
- MZT2A (mitotic spindle organizing protein 2A)
- MZT2B (mitotic spindle organizing protein 2B)
- NME7 (NME/NM23 family member 7)
- TM2D3 (TM2 domain containing 3)
- TUBG1 (tubulin gamma 1)
- TUBGCP2 (tubulin gamma complex component 2)
- TUBGCP3 (tubulin gamma complex component 3)
- TUBGCP4 (tubulin gamma complex component 4)
- TUBGCP5 (tubulin gamma complex component 5)
- TUBGCP6 (tubulin gamma complex component 6)

Set: TXNDC12
